# drug dependence

Organism: Rattus norvegicus
Source: Alliance of Genome Resources disease annotations
Evidence codes: IEA electronic annotation; IEP expression pattern

A substance dependence that involves the continued use of drugs despite problems related to use of the substance.

Associated genes (21):
- Ncam1 (neural cell adhesion molecule 1): implicated via orthology, IEA based on NCAM1 (Hsa)
- Abcb1a (ATP binding cassette subfamily B member 1A): implicated via orthology, IEA based on ABCB1 (Hsa)
- LOC103691092 (cytochrome P450 2B9-like): implicated via orthology, IEA based on CYP2B6 (Hsa)
- Ankk1 (ankyrin repeat and kinase domain containing 1): implicated via orthology, IEA based on ANKK1 (Hsa)
- Cyp2b21 (cytochrome P450, family 2, subfamily b, polypeptide 21): implicated via orthology, IEA based on CYP2B6 (Hsa)
- Cyp2d3 (cytochrome P450, family 2, subfamily d, polypeptide 3): implicated via orthology, IEA based on CYP2D6 (Hsa)
- Cyp2d5 (cytochrome P450, family 2, subfamily d, polypeptide 5): implicated via orthology, IEA based on CYP2D6 (Hsa)
- Abcb1b (ATP-binding cassette, sub-family B member 1B): implicated via orthology, IEA based on ABCB1 (Hsa)
- Comt (catechol-O-methyltransferase): implicated via orthology, IEA based on COMT (Hsa)
- Ache (acetylcholinesterase): implicated via orthology, IEA based on ACHE (Hsa)
- Cyp2b14 (cytochrome P450, family 2, subfamily b, polypeptide 14): implicated via orthology, IEA based on CYP2B6 (Hsa)
- Oprm1 (opioid receptor, mu 1): implicated via orthology, IEA based on OPRM1 (Hsa)
- Cyp2b2 (cytochrome P450, family 2, subfamily b, polypeptide 2): implicated via orthology, IEA based on CYP2B6 (Hsa)
- Cyp2d4 (cytochrome P450, family 2, subfamily d, polypeptide 4): implicated via orthology, IEA based on CYP2D6 (Hsa)
- Cyp2b1 (cytochrome P450, family 2, subfamily b, polypeptide 1): implicated via orthology, IEA based on CYP2B6 (Hsa)
- Cyp2b3 (cytochrome P450, family 2, subfamily b, polypeptide 3): implicated via orthology, IEA based on CYP2B6 (Hsa)
- Cyp2b15 (cytochrome P450, family 2, subfamily b, polypeptide 15): implicated via orthology, IEA based on CYP2B6 (Hsa)
- Cyp2b12 (cytochrome P450, family 2, subfamily b, polypeptide 12): implicated via orthology, IEA based on CYP2B6 (Hsa)
- Cyp2d2 (cytochrome P450, family 2, subfamily d, polypeptide 2): implicated via orthology, IEA based on CYP2D6 (Hsa)
- Ttc12 (tetratricopeptide repeat domain 12): implicated via orthology, IEA based on TTC12 (Hsa)
- Creb1 (cAMP responsive element binding protein 1): marker, IEP PMID:29476799

Further genes annotated to more specific terms (140):
Abat Acvr2a Adra1a Adra2a Ago2 Akt1 Aldh2 Ap2m1 Arc Arrb2 Atp2b1 Avp Bax Bche Bcl2 Bdnf Bmper C3 C9 Camk4 Cartpt Ccser1 Chrm2 Chrm5 Chrna3
Chrnb3 Cnr1 Cnr2 Crh Crhbp Crhr1 Crp Ctnnb1 Cyp2c24 Cyp2c55 Cyp2c6 Cyp2c66 Dagla Dbi Dlg4 Drd1 Drd2 Drd3 Drd4 Egr1 Faah Fadd Fas Fkbp5 Fos
Fosb Gabbr1 Gabra2 Gabrb3 Gabrd Gabrg2 Gad1 Gad2 Gal Galr1 Gdnf Gria1 Gria2 Gria3 Grin1 Grin2a Grin2b Grk2 Grk6 Grm2 Grm5 Gstp1 Hcrt Homer1 Homer2
Htr2a Htr2c Htr3a Il6 Kcnj6 Klhl5 Lrrc7 Manea Mapk1 Mapk3 Mc4r Mgll Napepld Nav3 Ngf Nps Npsr1 Npy1r Npy2r Npy5r Nr3c1 Nr3c2 Nrg1 Nsf Ntrk2
Ntsr1 Oprd1 Oprk1 Oprl1 Pdyn Penk Per2 Pnoc Pomc Ppbp Prl Prl2a1 Prl2b1 Prl2c1 Prl3b1 Prl3d4 Prl7a1l-ps1 Prl7a3 Prl7a4 Prl7c1 Prl8a5 Prl8a7 Prmt6 Rabep2 Sirt1
Sirt2 Slc1a2 Slc6a3 Smad3 Smarca4 Srcin1 Tacr3 Tenm3 Th Tnf Tph1 Tph2 Trpv1 Ttc9 Vegfa

Identifier: DOID:9974
Synonyms: drug addiction
Parent terms: is a substance dependence
Child terms with annotated genes: opiate dependence (111); cocaine dependence (74); hallucinogen dependence (7)
